# delayed onset of protein phosphorylation during mitotic G1/S transition

Organism: Schizosaccharomyces pombe
Source: PomBase single-locus phenotype annotations

A cellular process phenotype observed in the vegetative growth phase of the life cycle in which the phosphorylation of one or more specific proteins, or of specific protein sites, begins later than normal during the G1/S transition of the mitotic cell cycle.

Genes whose perturbation gives this phenotype (1):
- cig2 (G1/S-specific B-type cyclin Cig2): cig2delta (deletion, Western blot assay) PMID:9353247

Identifier: FYPO:0006659
Synonyms: delayed onset of protein phosphorylation during G1/S transition of mitotic cell cycle; delayed onset of protein phosphorylation during mitotic G1/S transition during vegetative growth; delayed onset of protein/peptide phosphorylation during mitotic G1/S transition; delayed protein phosphorylation during mitotic G1/S transition
Parent terms: is a delayed onset of protein phosphorylation during vegetative growth
